Gene list: GOBP_GROWTH_PLATE_CARTILAGE_CHONDROCYTE_DIFFERENTIATION
Species: Mus musculus
Database: MSigDB 2026.2.Mm, GO biological process
Description: growth plate cartilage chondrocyte differentiation
Exact source: GO:0003418

Members (11):
Cst5, Atf2, Nppc, Rarg, Ext1, Sox9, Tgfbr2, Poc1a, Matn1, Col27a1, Ctdspl2
